ERBB signaling pathway
Rattus norvegicus, Gene Ontology annotations

The series of molecular signals initiated by binding of a ligand to a member of the ERBB family of receptor tyrosine kinases on the surface of a cell, and ending with the regulation of a downstream cellular process, e.g. transcription.

Identifier: GO:0038127
Synonyms: EGF receptor family signaling pathway; ErbB signaling; ERBB signalling pathway
Parent terms: is a cell surface receptor protein tyrosine kinase signaling pathway
Child terms with annotated genes: epidermal growth factor receptor signaling pathway (59); ERBB2 signaling pathway (20); ERBB3 signaling pathway (10); ERBB4 signaling pathway (9)
Aspect: biological process
Evidence codes: IBA biological aspect of ancestor; IEA electronic annotation; ISO sequence orthology; ISS sequence or structural similarity

Genes annotated directly (4):
- Erbb3 (erb-b2 receptor tyrosine kinase 3): involved in, IEA; ISO
- Nrg1 (neuregulin 1): involved in, ISS; ISO
- Ptpn11 (protein tyrosine phosphatase, non-receptor type 11): involved in, IBA; ISO
- Map2k1 (mitogen activated protein kinase kinase 1): involved in, IEA; ISO

Genes annotated directly: involved in, ISO (7):
- Erbb2 (erb-b2 receptor tyrosine kinase 2)
- Gabpa (GA binding protein transcription factor subunit alpha)
- Map2k4 (mitogen activated protein kinase kinase 4)
- Mapk1 (mitogen activated protein kinase 1)
- Mapk8 (mitogen-activated protein kinase 8)
- Mvp (major vault protein)
- Raf1 (Raf-1 proto-oncogene, serine/threonine kinase)

Further genes annotated to more specific terms (61):
- Dbx2 (developing brain homeobox 2)
- Adra2c (adrenoceptor alpha 2C)
- Adra2a (adrenoceptor alpha 2A)
- Adam17 (ADAM metallopeptidase domain 17)
- Btc (betacellulin)
- Ptprr (protein tyrosine phosphatase, receptor type, R)
- Camlg (calcium modulating ligand)
- Adra2b (adrenoceptor alpha 2B)
- Gab1 (GRB2-associated binding protein 1)
- Bcar1 (BCAR1 scaffold protein, Cas family member)
- Src (SRC proto-oncogene, non-receptor tyrosine kinase)
- Vil1 (villin 1)
- Ctnnb1 (catenin beta 1)
- Abcb1b (ATP-binding cassette, sub-family B member 1B)
- Sos1 (SOS Ras/Rac guanine nucleotide exchange factor 1)
- Ereg (epiregulin)
- Kif16b (kinesin family member 16B)
- Plcg1 (phospholipase C, gamma 1)
- Dgkq (diacylglycerol kinase, theta)
- Hdac6 (histone deacetylase 6)
- Abl1 (ABL proto-oncogene 1, non-receptor tyrosine kinase)
- Prickle1 (prickle planar cell polarity protein 1)
- Garem1 (GRB2 associated regulator of MAPK1 subtype 1)
- Spg21 (SPG21 abhydrolase domain containing, maspardin)
- Erbb4 (erb-b2 receptor tyrosine kinase 4)
- Ptk2 (protein tyrosine kinase 2)
- Braf (B-Raf proto-oncogene, serine/threonine kinase)
- Nrg4 (neuregulin 4)
- Nrg2 (neuregulin 2)
- Mapk3 (mitogen activated protein kinase 3)
- Slc30a10 (solute carrier family 30, member 10)
- Hbegf (heparin-binding EGF-like growth factor)
- Cpne3 (copine 3)
- Myoc (myocilin)
- Egf (epidermal growth factor)
- Pigr (polymeric immunoglobulin receptor)
- Ptk2b (protein tyrosine kinase 2 beta)
- Abcb1a (ATP binding cassette subfamily B member 1A)
- Adora1 (adenosine A1 receptor)
- Socs5 (suppressor of cytokine signaling 5)
- Grb2 (growth factor receptor bound protein 2)
- Pdpk1 (3-phosphoinositide dependent protein kinase-1)
- Arf4 (ARF GTPase 4)
- Shc1 (SHC adaptor protein 1)
- Tgfa (transforming growth factor alpha)
- Npr2 (natriuretic peptide receptor 2)
- Areg (amphiregulin)
- Abcg2 (ATP binding cassette subfamily G member 2)
- Bcar3 (BCAR3 adaptor protein, NSP family member)
- Epgn (epithelial mitogen)
- Egfr (epidermal growth factor receptor)
- Map2k2 (mitogen activated protein kinase kinase 2)
- Efemp1 (EGF-like fibulin extracellular matrix protein 1)
- Nrg3 (neuregulin 3)
- Sack1a (scaffolding CK1 anchoring protein A)
- Plce1 (phospholipase C, epsilon 1)
- Abl2 (ABL proto-oncogene 2, non-receptor tyrosine kinase)
- Errfi1 (ERBB receptor feedback inhibitor 1)
- Sox9 (SRY-box transcription factor 9)
- Akt1 (AKT serine/threonine kinase 1)
- Iqgap1 (IQ motif containing GTPase activating protein 1)
